microRNA set: basophil activation involved in immune response (GO:0002276)
Species: Homo sapiens
Database: miEAA, GO Annotations indirect mature

microRNAs (20):
hsa-miR-6845-3p, hsa-miR-1976, hsa-miR-6727-3p, hsa-miR-4722-3p, hsa-miR-5011-5p, hsa-miR-190a-3p, hsa-miR-1226-3p, hsa-miR-6873-3p, hsa-miR-192-3p, hsa-miR-5011-3p, hsa-miR-4279, hsa-miR-4436b-5p, hsa-miR-6747-3p, hsa-miR-1277-5p, hsa-miR-122-3p, hsa-miR-4768-5p, hsa-miR-6833-3p, hsa-miR-484, hsa-miR-4666b, hsa-miR-323b-3p
